spondylometaphyseal dysplasia with corneal dystrophy
Rattus norvegicus, Rat Genome Database disease ontology annotations

A spondylometaphyseal dysplasia characterized by spondylometaphyseal dysplasia and corneal dystrophy that has material basis in homozygous or compound heterozygous mutation in the PLCB3 gene on chromosome 11q13.1.

Identifier: DOID:0112303
Synonyms: PLCB3-RELATED CONDITION; SMDCD
Parent terms: is a autosomal recessive disease; is a spondylometaphyseal dysplasia; is a corneal dystrophy
Evidence codes: ISO sequence orthology

Genes annotated directly (1):
- Plcb3 (phospholipase C beta 3): ISO from OMIM; ISO from ClinVar PMID:25741868
